positive regulation of immunoglobulin mediated immune response (GO:0002891)
Homo sapiens, miEAA, GO Annotations indirect mature

microRNAs (97):
- hsa-miR-2681-5p
- hsa-miR-363-3p
- hsa-miR-1299
- hsa-miR-4659b-3p
- hsa-miR-320a-3p
- hsa-miR-7703
- hsa-miR-6812-3p
- hsa-miR-516b-5p
- hsa-miR-1277-5p
- hsa-miR-1827
- hsa-miR-218-5p
- hsa-miR-16-1-3p
- hsa-miR-4497
- hsa-miR-6798-3p
- hsa-miR-212-3p
- hsa-miR-4659a-3p
- hsa-miR-6864-3p
- hsa-miR-132-3p
- hsa-miR-4640-3p
- hsa-miR-379-3p
- hsa-miR-421
- hsa-miR-4682
- hsa-miR-6792-3p
- hsa-miR-377-5p
- hsa-miR-4294
- hsa-miR-6086
- hsa-miR-363-5p
- hsa-miR-25-3p
- hsa-miR-511-3p
- hsa-miR-362-3p
- hsa-miR-548e-3p
- hsa-miR-3182
- hsa-miR-411-3p
- hsa-miR-4709-5p
- hsa-miR-6745
- hsa-miR-744-3p
- hsa-miR-329-3p
- hsa-miR-1915-3p
- hsa-miR-92a-3p
- hsa-miR-676-5p
- hsa-miR-3672
- hsa-miR-511-5p
- hsa-miR-129-5p
- hsa-miR-3941
- hsa-miR-4325
- hsa-miR-548f-3p
- hsa-miR-1910-3p
- hsa-miR-550b-2-5p
- hsa-miR-6793-3p
- hsa-miR-6516-3p
- hsa-miR-2467-3p
- hsa-miR-3924
- hsa-miR-505-3p
- hsa-miR-630
- hsa-miR-5011-5p
- hsa-miR-8485
- hsa-miR-6880-5p
- hsa-miR-5582-3p
- hsa-miR-223-5p
- hsa-miR-323b-3p
- hsa-miR-650
- hsa-miR-1227-3p
- hsa-miR-6749-3p
- hsa-miR-6501-5p
- hsa-miR-4257
- hsa-miR-4782-5p
- hsa-miR-548a-3p
- hsa-miR-92b-3p
- hsa-miR-367-3p
- hsa-miR-5706
- hsa-miR-380-3p
- hsa-miR-8055
- hsa-miR-6832-3p
- hsa-miR-4691-5p
- hsa-miR-190a-3p
- hsa-miR-892a
- hsa-miR-6830-3p
- hsa-miR-4423-5p
- hsa-miR-1267
- hsa-miR-603
- hsa-miR-367-5p
- hsa-miR-6875-3p
- hsa-miR-3612
- hsa-miR-7159-5p
- hsa-miR-5186
- hsa-miR-6764-5p
- hsa-miR-6869-5p
- hsa-miR-335-5p
- hsa-miR-7855-5p
- hsa-miR-4495
- hsa-miR-32-5p
- hsa-miR-548ar-3p
- hsa-miR-548az-3p
- hsa-miR-6511a-5p
- hsa-miR-4710
- hsa-miR-4537
- hsa-miR-4303
